Gene set: PMC9440223-41419 2022 5200 MOESM11 ESM.xlsx-sTable3-Supplementary Table 3 List Of Down-Regulated DEGs In Colon Cancer Based On Bioinformatic Analysis Of Datasets
Species: Homo sapiens
Database: Enrichr library Rummagene signatures
Study: PMC9440223
Set type: gene sets mined from supplementary tables of open-access papers
Resource: https://rummagene.com/

Labelled down (249):
GSTM5, AQP8, PNMA1, COL14A1, CCL4L2, ADAM33, CPNE8, LRRC31, RHBDL2, RASL12, B4GALNT2, EFS, CFD, CDH19, PIGR, PTGS2, DCN, MFAP5, FABP1, APOBEC3G, NUMB, SCT, KLRB1, SLC30A4, H2BC5,
LMO3, P3H2, PKIB, TIMP4, ZG16, HMGCS2, VIP, APOBEC3F, CDKN2B, NEGR1, GALNT17, COPZ2, PLXDC1, CDHR5, INSC, FAM167A, NPY, PSEN1, MRGPRF, MFAP4, PRAG1, SNED1, CLCA4, CCL4, ITM2A,
CLIC3, DPT, HAPLN1, GLP2R, PGM5, GZMA, SPON1, IGF1, NKG7, COX4I2, CLCA1, BATF, NOVA1, CCL4L1, FSIP2, CCL13, CD247, EMID1, HOXD13, MELTF, RETN, H2AC8, CD248, KRT20, ITLN2,
HBA2, ADM, AGR3, APOBEC3H, ANKRD35, CRIP1, PPP2R3A, SLC26A2, GBP1, PRRX2, H2AC4, HOXB7, GFI1, MS4A12, MZB1, SFRP1, CEACAM21, TMEM200A, VIPR2, MUC1, NLGN4X, FBXO32, GBP3, NXN, MMP2,
GAS7, POU2AF1, CDC42EP3, PIGZ, NDN, CTSK, CAVIN3, GUCA2A, NELL2, PTPRR, PRKACB, CPA3, BAMBI, PRDM1, SLC25A34, LANCL3, GBP2, SCNN1A, GYPC, APOD, SH3BP1, MRC2, DOK2, CYBRD1, NKX2-3,
PDLIM2, FEZ1, SLAMF7, SPINK5, NLGN4Y, LUZP2, MAPK10, SLC6A8, EIF4E3, KCTD9, SFRP2, BCAS1, SLCO2A1, ABI3BP, SCARA5, SNAI2, LIN7B, SHISA3, TRPA1, RUNX1T1, ANK2, CTSG, MAB21L2, ITM2C, S100B,
CLDN8, ACY3, PRKAR2B, ITLN1, DGKA, CPXM1, EMP1, JCHAIN, ATOH1, BMP3, RASD2, ADGRL3, CDKN2A, CLIP3, PLEKHO1, BNIP3L, CCL8, LAMA3, HBD, NTNG2, CCL11, SCG2, GZMK, PDPN, TWIST2,
FGL2, SCN3B, KCTD4, CLMP, LCK, FGFR1, MUC4, CCDC8, HTRA3, GPBAR1, PRSS23, PLP1, SPDEF, LRRC26, OSR2, SLC26A3, SDR16C5, TOX, ARHGAP15, EDN2, TRPM6, JAML, TPSAB1, RSPO3, ZBP1,
TSHZ2, HBB, PDE6A, PI16, TPSB2, CD79A, PAG1, LAMA2, OGN, CD3D, PTPRD, MT-ND1, EFEMP2, CCL5, ADAMDEC1, EGR1, CD3E, HBA1, ID1, MB, RAB34, TCF21, LYPD8, CST7, ST8SIA1,
COL6A2, KIT, FOS, PCOLCE, WNT4, GSTM1, CYGB, OMG, MEDAG, LPAR1, CD177, PTN, WNT2B, HEPACAM2, C1QTNF7, APOBEC3B, TNNC1, SCARA3, APOBEC3D, OLFM1, RGS2, LRRN2, FBLN1, DDR2
